LYL1 20887958 ChIP-Seq HPC-7 Mouse
Mus musculus, Enrichr library ChEA 2022

Study: PMID:20887958
Set type: target genes near binding peaks of a transcription factor in ChIP experiments
Resource: https://maayanlab.cloud/chea3/

Genes (587):
Aars2, Abcb9, Abcc1, Abcg4, Abcg5, Abhd15, Abi3, Acacb, Ccr10, Acsbg2, Adam18, Adam23, Adamts5, Adprhl1, Aff4, Agpat5, Agps, Aip, Akap5, Aldh16a1, Aldh1l1, Alkbh2, Alpk3, Anapc16, Ankrd13a,
Ankrd13d, Ankrd27, Ankzf1, Anxa9, Ap2m1, Ap3b1, Apobec2, Arhgap15, Arhgap28, Arhgdib, Arl11, Arl9, Arrb1, Asb17, Ascl2, Atad5, Atf2, Atp10a, Atp13a2, Atp2a3, Atp2b4, Atp6v0a2, Auh, Axl, B3gnt2,
B9d2, Banp, Bcl2l1, Bdkrb1, Bin3, Bivm, Bmp8a, Bpgm, Brca1, Btbd16, Btc, Btg2, C1qa, C1qtnf1, C3ar1, Capn8, Card14, Cars2, Ccdc12, Ccdc9, Ccl3, Ccl7, Ccnd3, Ccr2, Cd244a,
Cd28, Cd34, Cd3g, Cd40, Cd48, Cd84, Cdcp2, Cdk15, Cdkn2d, Cdr2l, Cebpa, Cebpe, Cenpn, Cep68, Chac1, Chd9, Chek2, Chi3l1, Chrna4, Cldn7, Clec1a, Clec4d, Clec4e, Clec4g, Cmas,
Cnr2, Cog3, Col5a1, Colq, Commd7, Commd9, Cox19, Cpne5, Creb3, Creb3l2, Crebbp, Creg1, Creg2, Cryaa, Cryba4, Crygn, Ctsd, Ctsf, Cuedc1, Cuta, Cwc25, Cx3cr1, Cxxc5, Cyb5r1, Dcaf4,
Dcaf6, Dcp2, Dcps, Dctn6, Ddx41, Dennd2c, Depdc1b, Dhrs3, Dhrs4, Dlgap1, Dlk1, Dnajc11, Dnajc28, Dntt, Dock10, Dohh, Drc10, Dsp, Dstyk, Dtwd1, Dtx1, Dtx2, Dusp2, Dyrk3, E2f2,
E2f8, Eaf1, Efnb2, Egfl7, Egln3, Egr1, Eif1b, Elk4, Elmo1, Eml1, Endod1, Enpp5, Enthd1, Epha1, Ephb2, Erap1, Ermn, Esrrb, Etv3, Ezh1, F11r, F2rl2, F2rl3, F7, Fads1,
Fads2, Fahd1, Faim2, Fam117a, Fancc, Fbln1, Fbxl2, Fbxw4, Ffar2, Fhl3, Filip1, Fnbp1, Fnbp1l, Fuca1, Gchfr, Gcnt2, Gem, Gfod1, Ggct, Gigyf2, Gimap6, Glyat, Gmeb1, Gna11, Gnaq,
Gnas, Gnl2, Gp1ba, Gpatch8, Gpr108, Gpr132, Gpr161, Gpr174, Grap2, Grhl2, Grik1, Grk1, Gtf2e2, Gtf2ird2, Gucy2c, Hace1, Havcr2, Hdgf, Hemgn, Hexim2, Hgfac, Hhex, Higd2a, Hjurp, Hlx,
Hnrnph3, Homer3, Hps5, Hs6st3, Htr2a, Ica1, Icam2, Ifnar2, Ifngr2, Igsf8, Il17ra, Il1r1, Il9r, Ints1, Ip6k3, Iqcf5, Irak3, Irf2bp2, Irgq, Itga5, Itgb3, Itln1, Itm2c, Izumo1, Jak1,
Kat5, Kcnc1, Kcng1, Kcnj15, Kcnj2, Kcnj5, Kcnk2, Kctd10, Rbp2, Klhl22, Kmo, Kpna1, Krt18, Krt80, Krtcap2, Lama4, Laptm5, Lat, Lefty2, Lipc, Lpp, Sap25, Lrrc25, Lrrc4b, Lrrc8c,
Lst1, Ltc4s, Ly6g6f, Lyl1, Map4k2, Mapk14, Mapk4, Mbd3l2, Mcm3, Mcph1, Med10, Med29, Mfhas1, Mixl1, Mllt1, Mmd, Mn1, Mgat1, Mphosph9, Mpo, Mrps12, Mrps31, Msh2, Msh6, Msrb3,
Mtcp1, Mtmr14, Mylk4, Myo18b, Naaa, Naglu, Ncam1, Ncoa4, Nek2, Neu1, Neurl3, Nfkbie, Nfkbil1, Ninj1, Nipal3, Nmnat2, Nmnat3, Nos3, Notch4, Nr1h4, Nrgn, Nsmce1, Nt5c2, Nupr1, Nynrin,
Obscn, Odf4, Optc, Ormdl3, P2rx7, P2ry14, Padi1, Padi3, Pafah2, Palld, Palm, Pan3, Pcdhgc4, Pdcd1lg2, Pdcl3, Pde10a, Pde2a, Pde4d, Pde8b, Pdgfrb, Pdlim2, Pdzk1ip1, Pex19, Pf4, Pgam1,
Ggt1, Phactr3, Phlda1, Phlda3, Pi16, Picalm, Pigc, Pigl, Pign, Pigp, Pigz, Pip5k1a, Pisd, Pkd2l2, Pknox1, Pla2g1b, Pla2g4f, Plekha4, Pmpcb, Polr2e, Popdc2, Ppa2, Ppcdc, Ppif, Ppp1r12b,
Ppp1r9b, Ppp2r3a, Ppp2r5a, Prdx3, Prim1, Prim2, Prkag2, Pkd2, Prkrip1, Prnp, Procr, Prokr1, Prr18, Prrx1, Prss12, Psma1, Psmd4, Psmd7, Ptger3, Ptp4a3, Pts, Pttg1ip, Pus7l, Pxt1, Rab38,
Rab4a, Rabac1, Rabep2, Rad51c, Ramp1, Rap1gap2, Rasal1, Rassf6, Rassf8, Rbl2, Relt, Rev1, Rfc2, Rgs1, Rhag, Rhcg, Cck, Rnaseh2c, Rnf130, Rnf166, Rnf180, Rnf220, Rpp25, Rps6ka2, Rrp8,
Rsbn1l, Rsph6a, Cabp1, S1pr1, S1pr2, Sash3, Satb1, Scarb2, Scgn, Scmh1, Scn11a, Scyl2, Sdccag8, Sec16b, Sec22c, Selp, Sema4f, Sephs2, Sergef, Serpinb10, Serpinb12, Serpinb2, Serpind1, Setd4, Sap130,
Sgcb, Sgip1, Sh3bgr, Shroom3, SIGLEC5, Sik3, Slain2, Slc10a5, Slc16a14, Slc17a2, Slc18a2, Slc22a3, Slc24a1, Slc26a11, Slc26a5, Slc26a8, Slc26a9, Slc29a4, Slc32a1, Slc35b4, Slc35f3, Slc36a2, Slc41a3, Slc4a8, Slc9a2,
Smcr8, Snap47, Soat2, Socs5, Sox5, Spaca3, Spcs3, Sri, Srm, Srp68, Ssh1, St3gal2, St7, St8sia1, Stard10, Stat3, Stat4, Stat6, Stk25, Stx1a, Stx7, Sun2, Sync, Taar1, Taf5l,
Tap2, Tbc1d1, Tbc1d30, Tbc1d9b, Tbx21, Telo2, Tex9, Tgfb1, Tgm5, Tle3, Tll1, Tlr5, Tmcc3, Tmem119, Tmem135, Tmem150b, Tmem212, Tmem233, Tmem63a, Tmem88, Tmem9, Tmod2, Tmprss7, Tmprss9, Tmsb4x,
Tnfrsf11b, Tnfrsf17, Tnip3, Tnnt1, Tns4, Tox2, Tpd52l1, Tpm1, Tpm4, Tpst2, Trappc1, Trem2, Treml1, Treml2, Treml4, Trim24, Trmt6, Tsg101, Tspan32, Ttc1, Ttll11, Tuba8, Twf2, Twsg1, Txnip,
Uba7, Ube3b, Ubox5, Ubtd2, Ubxn11, Ubxn2a, Ubxn2b, Uggt1, Ugt1a5, Upp1, Uqcr10, Uros, Usp40, Vamp8, Vdac2, Vit, Vopp1, Vps52, Vwa5b1, Wbp2, Xcr1, Xkr7, Ybx2, Zap70, Zbtb7b,
Zc3h7a, Zcchc4, Zdbf2, Zdhhc2, Zdhhc4, Zfat, Zfp1, Zfp3, Zfp36l2, Zfpm1, Znrf4, Zyx
